Organism: Rattus norvegicus
Source: Alliance of Genome Resources disease annotations
Evidence codes: IEA electronic annotation

Associated genes (1):
- Serac1 (serine active site containing 1): implicated via orthology, IEA based on SERAC1 (Hsa), Serac1 (Mmu)

Disease: 3-methylglutaconic aciduria with deafness, encephalopathy, and Leigh-like syndrome
A 3-methylglutaconic aciduria that has material basis in homozygous or compound heterozygous mutation in the SERAC1 gene on chromosome 6q25.3.
Identifier: DOID:0110001
Synonyms: 3-methylglutaconic aciduria type 6; 3-methylglutaconic aciduria type VI; MEGDEL; MEGDEL syndrome; MGCA6; SERAC1-RELATED DISORDER
Parent terms: is a autosomal recessive disease; is a 3-methylglutaconic aciduria; is a syndrome; is a Leigh disease; is a Deafness
